Transcription factor: ZNF76 (zinc finger protein 76)
Species: Homo sapiens
Database: DoRothEA, low-confidence levels D and E
Confidence scale: A (highest, curated) to E (lowest, predicted from motifs or co-expression)

Confidence E, negative mode of regulation (1):
CDKN1A

Confidence E, positive mode of regulation (1238):
PGAP2, ERO1B, SLC37A3, NFATC2IP, GORASP2, BRICD5, C2CD2L, SZT2, RABL6, GSTM2, TEPSIN, SMIM13, NARF, SUN1, TDRP, TP53, RFNG, ROGDI, IQCC, GTF2H4, FUZ, ZNF569, CARS1, RECQL5, ITIH4,
CRTC1, SPEG, TMEM116, RABL2A, HIRIP3, GRIPAP1, TTC17, IFT74, GHITM, ACTR1B, CCDC14, OSBPL2, TAF13, LETMD1, RCCD1, IDUA, AMT, SIRT3, IQSEC1, UCK1, SLC35E2B, ANKK1, KMT2D, ZNF566, OSCAR,
LRRC27, TBCD, COQ10A, KATNAL1, CDPF1, NME4, UBXN11, ZSCAN22, C2orf92, COMMD4, WDR91, CLINT1, GTF2IRD2, CASTOR3P, CRAMP1, XAF1, TEKTIP1, RAB29, MADD, NLRC3, TMEM80, AKIRIN2, GFUS, INTS3, MXD3,
DENND1A, NUP205, IGHMBP2, ZFP91, INPPL1, TRIM45, DHPS, PKD1, CAPN3, ZNF222, PRPF3, BABAM1, STIMATE-MUSTN1, SLC25A42, TSC2, HACE1, C11orf58, ZNF75D, SCMH1, CDK9, DEGS1, FASTK, CHMP4A, VPS52, PNKD,
CREBZF, VWA3A, DENND6B, BRF1, ZMIZ2, FHIT, SAMD13, ABCB9, CNIH4, UQCC4, UBA7, CEP164, PANK4, SLC39A5, MOCS1, PACS2, PRSS53, HSD11B1L, ESCO2, NUMA1, EHMT1, RSRP1, TMEM175, CALCOCO1, NFXL1,
SORBS3, IFT70B, BTN2A1, PSMD11, TBC1D17, ACAP3, GSDMB, ITGA2B, XRCC1, VRK1, TP53TG3D, JARID2, SH2B1, DPYSL5, UBXN4, METTL21A, PTOV1, ZNF180, ESPL1, ASPHD2, FLYWCH1, CMTR1, NECAB3, ZNF577, DOCK4,
CLHC1, RDH16, ZSCAN30, SSR2, NBPF11, CEP162, ZNF84, POLM, TRIM3, C3orf18, HEXIM2, ARL6IP4, RAB40C, MSH5, GATAD1, TSPAN32, PNPLA7, YWHAZ, GAPVD1, WDR90, SFI1, NICN1, SPSB3, SNAPC3, PDIA6,
SPOUT1, ZNF263, PHF21A, CYB5R5, IRF3, SOX6, SIDT2, MINK1, FAM229A, FBXL19, IFT20, EP400, ZNF277, ZNF451, AAMP, GSK3A, QTRT1, LRCH4, WDR54, LENG8, MVB12A, COQ4, RDH13, GDI2, LEMD2,
CATSPERH, ARF6, ARVCF, BRAT1, ZNF354C, C1QTNF6, KLHL22, FAHD2A, UCKL1, SLC25A45, DRC7, SH3GLB2, GID4, ZFTRAF1, MEF2B, ANKMY1, PHLDB3, UQCR10, TTLL3, ZW10, FAM168A, METTL22, VARS2, SUPT5H, SNW1,
RAB2A, FAHD2B, ZMAT5, ZNF225, GALT, STKLD1, FAM219B, CFAP70, ACLY, SNX14, CCDC17, DTX2, ZNF514, LTBP3, FCHSD1, CNTROB, FBXW4, RPN1, INCA1, RNF10, FAM193B, EIF2B4, EIF2B5, ZNF221, METTL3,
PROCA1, CAPN10, NDC1, KLC1, TRAPPC12, POLL, POFUT2, BET1, SRPK3, DNAJC3, TNRC6C, TBX6, CIAO3, EIF2S2, AGAP4, AKAP8L, TIA1, TECPR1, CBX7, WDR27, PA2G4, GSTK1, UBAP1L, IFT27, NUP210,
IZUMO1, ZNF200, FANCG, AGK, PIDD1, TRIM73, ALS2CL, MAP3K12, ITFG2, GOLGA8B, ECHDC2, KLHL3, ZNF783, TRABD, CDC42, ZNF568, PRKN, RPP30, PARP2, KRABD3, TUBG2, ZNF133, PTPN18, GABBR1, FBXW11,
STAU1, ERMARD, C5orf58, DAZAP1, ZNF837, CENPT, CUL7, FYRD1, CLPX, COL11A2, ZBTB25, U2AF1L4, CAPS, SUGP2, PHC1, KIAA1328, CARNS1, COX19, DCAF8, PRICKLE4, ARIH2, HSD17B8, SEMA6C, ZNF233, ZFHX2,
SEPTIN8, SDR39U1, BTN3A1, VPS50, TRAPPC2L, GRWD1, ZNF268, RAB30, RHOT2, ZNF506, IKBKB, DRC3, EFHC1, NAT1, OBSL1, USP20, DNAJB5, UQCC1, CLTC, PRCD, THOC1, PICK1, EPHX2, FTCD, RABL2B,
PARP3, LZTR1, MROH7, CEP72, LMNA, BBS1, CCDC191, GPS1, SCLY, LYRM9, DPP7, SETMAR, INHA, C6orf136, TPCN1, TAB1, NPRL2, MAP2K7, MSS51, DPM3, COLQ, HMGN3, TMED7, PBX2, CLCN6,
NOP14, KAT2A, MTHFSD, PIGL, ZSCAN2, CIRBP, TBC1D3B, MRNIP, LRSAM1, TRMT2A, USP40, COG1, TMEM120B, MYO15B, GGA1, NDUFB8, ZNF418, WBP1, MAU2, EVL, INO80B, ABCD4, CDAN1, DHX16, ANO8,
LUC7L3, AGAP9, PRDM15, ZBTB48, POGZ, HDAC5, UBALD1, ZNF316, ING4, NTHL1, SEC31B, CANX, C15orf40, FNBP4, STX16, ZC3H6, ARGLU1, MRPS25, SNRPN, SLC9A5, GGA2, EXOSC10, GAS6, RBM19, LLGL1,
ZNF230, SPECC1, SAMD12, FN3K, ITGB1, PPT2-EGFL8, TSPOAP1, MMS19, DDX39B, METTL17, UBXN8, PMF1, CRTC2, ACD, C14orf93, TTC31, YWHAQ, ZNF875, TSNARE1, HYPK, NISCH, CAPRIN2, WBP2, LPCAT4, P4HTM,
YWHAB, UVSSA, NPIPB3, ATP9B, SHMT2, ANKRD39, RSAD1, KYAT1, PIGG, RNF215, PAN2, CFAP410, ATXN7L2, MC1R, ZBTB17, TARBP2, NFYC, TMOD3, UAP1L1, ZNF32, STRAP, MAGT1, IFT122, APBB3, ZNF570,
EZH1, DCAF5, LRRC37A3, LIG1, CCHCR1, AZIN2, WDR6, CACNB1, CD72, C16orf86, YWHAE, TRAF1, HEMK1, ZNF283, VPS26B, OGFOD2, ZNF251, ZBTB46, PDCD10, TJAP1, CPNE1, TTC21A, MAN2C1, CLK2, ARHGEF39,
SLC9A3, VPS41, WDR45, SPG7, RIBC1, HYI, ZCCHC8, WRAP53, CHCHD3, SPATA20, XYLT2, RASGRP2, ZNF266, CHTF18, PPFIBP2, KIF3C, CHMP4B, DCST1, DMAP1, ASIC3, MAP4K2, TMEM259, RPL7, RAN, ADHFE1,
HSPA4, DNAJC17, TMEM74, CEP250, DRC4, NRF1, TMEM42, PCED1A, CAPS2, GRK5, CCDC28B, ITPR1, PJVK, IRF4, SLC27A4, DNAJC4, HCFC1R1, RPAIN, KDM2B, SLC29A1, SERBP1, LMBRD2, CDK5RAP1, IRF2BP1, ATPAF2,
PPOX, CERT1, ZMYM3, SGSM3, FBXO44, TTLL4, INTS11, ENTREP3, PPP1R12C, DFFA, UNK, STARD3, DHRS12, TUBGCP6, CA5A, UBAC1, TAF1C, AKT2, SLC37A4, ENTREP1, STAG3, CCDC78, MYL6B, D2HGDH, PLXNB1,
GGT1, POMGNT1, MUS81, RPGRIP1L, DESI2, PRMT7, FCSK, KIF22, CLEC2D, TMEM63A, TUBGCP2, ACSS1, MRPL24, E4F1, AKAP17A, ABCC10, CYP46A1, UBR2, NIPSNAP3B, GRK4, TP53TG3B, XAB2, PHF1, DNAJC18, CBLL1,
GNAI3, CTTN, CCDC183, THAP8, MST1, ARMH1, PROSER3, NRIP2, IZUMO4, ACTR2, SYCE2, SLC29A2, CROCC, JMJD7-PLA2G4B, ATL3, PABIR3, UPB1, PLAA, PPP1R3E, TP53TG3, ING5, SLC25A27, MIGA2, ZNF345, GSAP,
FBXO9, ENTPD6, THEM4, HPS4, HCG27, MDC1, MAST1, THTPA, AHSA2P, SLC12A4, PYROXD2, PIGZ, HECTD4, LCAT, PLCG1, ALKBH6, RAD23B, ADCK5, SLC26A11, OSBPL7, ZNF260, IFFO1, KCTD13, UBE2N, LMBR1L,
TTC14, CCDC24, CLDN12, TMEM94, ADCK1, TRPT1, MAP3K10, MRPL55, SNRNP70, NPEPL1, MIB2, HAT1, TXNRD2, DFFB, STK25, DDX47, ZNF235, GOLGA6L4, PABPN1, CPSF1, NFRKB, NUP153, DIP2A, SARS2, TRIM41,
NAPB, SLX4, CARINH, MROH1, TMED2, C20orf96, ZFAND2B, LMF2, CXXC1, SF3B2, ZNF276, LMF1, GSTZ1, KMT2B, MAPK8IP3, TMEM208, MON1A, WDR59, ZNF784, PHYKPL, ARHGAP33, RNF166, FMNL3, TALDO1, COQ6,
MED25, DGKZ, SMARCD3, THBS3, HSP90B1, AP4M1, SYMPK, CCDC180, NOP16, AP2S1, HDAC6, NELFCD, GGT7, SCRN2, SPNS1, ZNF605, YJU2B, MEX3A, ZNF511, FYCO1, RBM5, INO80E, ZNF182, SCARF1, ZNF140,
PLPP7, MAN1B1, RPP21, CCDC28A-AS1, KIF20A, MUTYH, NOXA1, CHKB, LRWD1, GRPEL1, DPH1, ZNF302, SNX27, MYH7B, ZNF691, ZNF775, ARMCX4, STRN, COA3, RPS6KB2, ADO, PCBP4, GTF2I, TNFRSF14, SMARCAL1,
ENDOV, ANGEL1, ATF6, CANT1, CC2D1A, ZNF334, SPAG8, TNFRSF25, CHKB-CPT1B, C8orf44, YPEL3, PPP6R2, CCDC159, ZNF234, CNOT3, HEMK2, ZNF554, PAGR1, CLCN7, TMEM115, SFSWAP, FTO, DBP, KIAA0319L, EHMT2,
CPT1B, CTBP1, MRPS22, ZC4H2, HDAC8, ZNF862, SPIN2A, SNAPC4, ZNF211, POLK, CTC1, ME3, MICOS13, SMARCC2, TRMU, KLHL24, NPIPA1, PRPSAP1, PIGQ, ZFYVE19, MTERF2, CCDC28A, BDH2, NRBP2, DQX1,
BOLA1, BRD8, NIT1, CRACR2B, RXRB, PPCDC, TSC1, PHF13, CYCS, TRO, ZNF83, RNF44, HYAL1, RANGAP1, RGL2, SKIC2, ASB16, POM121, FBXO24, MTR, DGKQ, ZBTB7A, GAA, FHIP2B, STRADA,
PSMC4, UNKL, IL11RA, DDX11, RABGGTA, HSCB, PCED1B, RALGPS1, BBS4, CCS, ANGEL2, TRAPPC13, ATP6V0A1, RBL1, DDX17, APBA3, HCN3, CNTD1, GAK, CABIN1, TRMT10B, DIS3L2, ENY2, DDB2, EGFL8,
KIAA1191, PHF7, KCNIP2, NUDT17, ULK3, INPP5E, DNAH1, FAAH, MAPKBP1, RNASEH2C, METTL25B, CHEK2, PIP4P1, ADCY6, ATG16L2, PSMD2, IL17RC, CAMK2G, TRIM23, RPS27A, NDUFA3, GGA3, ZNF500, LZTS2, ZNF346,
BUB3, C21orf58, ALKBH4, PDE6D, PARP6, MARCHF9, MRPL38, DDX51, RAD9A, ZNF662, PRKRIP1, VPS28, GIGYF1, CSNK1E, WDR13, RBM6, CNNM3, PRMT6, DUS1L, RUSF1, PRRT1, CCDC47, MRPL42, ARHGAP19, ERCC3,
GTF3C5, TUT1, PARP10, CPLX1, ENOSF1, TYK2, DELE1, ACCS, ACIN1, CHD2, EIF2D, ACAD8, RDH10, GRK2, FRS3, RING1, ATP13A1, SRSF5, CSAD, DTX3, RAD51, TSNAXIP1, CZIB, PEMT, BANP,
CLDND1, CALU, DCST2, RANBP10, ORMDL3, ANKS3, RBBP9, TCHP, CRIPAK, RAB4B, SEC11C, ACBD6, WDTC1, MRRF, CNNM4, CLP1, PI4KB, CRY2, POP1, TRAPPC3, ZNF45, MRI1, ZNF37A, PCNX2, ZNF449,
ZNF224, CLASRP, NUDCD1, ARHGEF1, DHRS1, MTA3, SCNN1D, R3HCC1L, CCDC57, MOK, RBCK1, COL9A2, SNX17, ZNF227, PABPC1, ATXN2L, PCGF3, CCDC150, HEXD, PLD2, YWHAG, ZNF331, GDAP1, ELMOD3, KIFC2,
NME3, OGFR, WDFY2, MLLT6, GLI4, THYN1, ACP6, CEP95, ZUP1, ADAMTS13, NINL, ACAP1, ANAPC5, MAPRE3, DENND4B, MAD2L1BP, MBD6, NUDT6, SEL1L, NEURL4, NFATC4, CHD3, LRRC75B, ANKZF1, ZNF692,
CYP2D6, PCM1, LRRC37B, POU6F1, CFAP95, EXD3, RIDA, DBF4B, GNB3, VAPA, TRIM52, NUDT13, ZNF517, MKS1, CBFA2T2, TMEM234, CAPN15, TMEM129, INTS1, MYO15A, SGSM2, PELP1, DHX58, AP1G2, FBXL9P,
SAFB2, SLC2A11, ZSCAN18, GTF2IRD2B, RAD51B, LRIG2, KANSL3, KLC4, TAFAZZIN, AGER, DUSP28, ZNF444, CDK18, NTN5, THAP4, HIGD2A, THRAP3, ULK1, HSD17B3, C8orf76, UBL7, FBRSL1, RDH14, NLRP1, ZGPAT,
TCEA2, PLA2G6, OSGEP, TNK2, FLCN, COA1, HSF4, XRCC3, PPP2R3B, EME2, ADSS2, ZSWIM8, NEIL1, ACAD10, MRPL54, POMT2, GTPBP2, ZNF337, ZNF226, OBSCN-AS1, LDB1, SRRM2, CEP131, DGAT1, ABHD1,
POMT1, UBAP2, PNPLA8, CENATAC, USP21, ZNF496, DXO, TLE5, MZF1, HSF1, NPIPA3, CLDND2, PFN4, LPIN3, ACSF3, RHPN1, TM9SF2, KMT5C, RLIG1, FOXRED1, USP48, WDR97, AAAS, IFT172, NADSYN1,
ZNF628, MOV10, TMC8, TEN1-CDK3, AMY2B, PHKA2, SEPHS2, SMPD4, COPS7B, DLEC1, SIN3B, DNM1L, ZFP1, ARHGEF25, CCNL2, PCYT1A, SEPTIN1, C1orf35, DHX33, IFT140, MED12, ACBD4, CHAD, CCDC30, PRPF40B,
ENGASE, WDR73, RAC1, LRRC14, RAB10, LPXN, CDK5RAP3, ATP6AP2, L3MBTL1, ARID5A, HINFP, ZNF790, DLG4, DPH7, ANKRD36, MUC20, ZNF362, CDK10, FAM111A, INVS, ZNF839, CMAS, ACADVL, ZNF546, ATF6B,
PNISR, SKP2, ANKRD13D, CLK3, CA11, PACRG, ZNF573, DPH3, GBA2, MTA1, MATCAP1, HAUS5, NRDE2, SAXO4, HARS2, IVD, TMEM134, CARF, SETDB1, STK36, RIC8B, MAST2, STX1B, MTFR1L, ATG4B,
C2orf68, PPP2R5B, RAB7A, SCAMP3, ANAPC2, BZW1, ANKRD23, FOXA3, RAB11FIP3, FAM228B, EMC3, SAT2, CARS2, SPPL2B, ZNF155, ZNF829, ARCN1, KBTBD3, TMEM8B, MORN1, DEPDC5, LUC7L, OBSCN, CAP1, NAA40,
NCKAP5L, ZHX2, CDC25B, PGAM1, SLC25A37, NPIPB5, SSH3, TMEM143, ANKRD10, ATP5IF1, KLHDC4, R3HDM2, CUL9, SLC27A1, VAMP1, GRIN2D, CNPY2, TRAF5, NDUFA10, ASPSCR1, LCN12, FAM221B, UPF3A, DIDO1, GTPBP3,
SLC25A29, NDUFV1, NPIPB4, LAT, ZNF284, DRD4, DNHD1, DVL2, MKNK1, HDAC10, ZNF317, COG7, ARPP19
